selenium binding
Candida tropicalis MYA-3404, Gene Ontology annotations

Binding to a selenium (Se) ion.

Identifier: GO:0008430
Parent terms: is a small molecule binding
Aspect: molecular function
Evidence codes: IEA electronic annotation

Genes annotated directly (1):
- CTRG_03828 (uncharacterized protein): enables, IEA
